Elevated expression in B-cells (blood lineage)
Homo sapiens, Human Protein Atlas

Genes (587):
- ABCB4: (lineage enriched, 8.2 nTPM)
- ABLIM1: (group enriched, 52.3 nTPM)
- AC141272.1: (lineage enriched, 17.7 nTPM)
- AC233755.2: (lineage enriched, 34.5 nTPM)
- ADAM19 (ADAM metallopeptidase domain 19): (group enriched, 53.7 nTPM)
- ADAMTS6: (lineage enhanced, 2.1 nTPM)
- AFAP1L2: (group enriched, 1.6 nTPM)
- AFF3: (group enriched, 44.1 nTPM)
- AFMID: (group enriched, 5.6 nTPM)
- AGMAT: (group enriched, 4.1 nTPM)
- AICDA: (lineage enriched, 2.1 nTPM)
- AIM2: (lineage enriched, 146.1 nTPM)
- AK8: (group enriched, 6.2 nTPM)
- AKAP19: (group enriched, 2.9 nTPM)
- AKAP6: (lineage enriched, 3.4 nTPM)
- ANO9: (group enriched, 2.1 nTPM)
- ANXA2R: (group enriched, 34.5 nTPM)
- AP1S3: (group enriched, 4.6 nTPM)
- APBB2: (lineage enriched, 5.5 nTPM)
- APOD: (lineage enriched, 5.0 nTPM)
- ARHGAP24: (group enriched, 47.4 nTPM)
- ARL14: (lineage enriched, 1.8 nTPM)
- ARL4D: (lineage enriched, 36.3 nTPM)
- ASNS: (group enriched, 9.0 nTPM)
- AURKB: (group enriched, 2.5 nTPM)
- BANK1: (lineage enriched, 311.4 nTPM)
- BCL11A: (group enriched, 417.5 nTPM)
- BCL2: (group enriched, 5.4 nTPM)
- BCL7A: (group enriched, 2.1 nTPM)
- BEND5: (lineage enriched, 8.1 nTPM)
- BEX2: (group enriched, 52.9 nTPM)
- BHLHE41: (lineage enriched, 2.0 nTPM)
- BIN1: (group enriched, 181.9 nTPM)
- BIRC3: (group enriched, 210.0 nTPM)
- BLK (BLK proto-oncogene, Src family tyrosine kinase): (lineage enriched, 167.9 nTPM)
- BLNK: (group enriched, 111.3 nTPM)
- BMERB1: (group enriched, 2.2 nTPM)
- BTLA: (group enriched, 96.8 nTPM)
- C3orf18: (group enriched, 2.2 nTPM)
- C8orf89: (lineage enriched, 4.8 nTPM)
- CABYR: (group enriched, 5.4 nTPM)
- CACFD1: (group enriched, 2.0 nTPM)
- CAV1: (group enriched, 5.1 nTPM)
- CBR3: (group enriched, 24.1 nTPM)
- CCDC141: (group enriched, 7.9 nTPM)
- CCDC167: (group enriched, 145.9 nTPM)
- CCDC24: (group enriched, 3.5 nTPM)
- CCL3: (group enriched, 10.4 nTPM)
- CCN2: (lineage enriched, 8.1 nTPM)
- CCR6: (group enriched, 73.4 nTPM)
- CCR9: (group enriched, 24.3 nTPM)
- CD180: (group enriched, 79.2 nTPM)
- CD19: (lineage enriched, 172.5 nTPM)
- CD1A (CD1a molecule): (group enriched, 10.2 nTPM)
- CD1C (CD1c molecule): (group enriched, 84.5 nTPM)
- CD200: (lineage enriched, 83.8 nTPM)
- CD22: (lineage enriched, 120.7 nTPM)
- CD24: (group enriched, 61.3 nTPM)
- CD27: (group enriched, 294.3 nTPM)
- CD38: (group enriched, 9.9 nTPM)
- CD40: (group enriched, 123.7 nTPM)
- CD70: (group enriched, 24.3 nTPM)
- CD72: (lineage enriched, 413.2 nTPM)
- CD74: (group enriched, 28192.5 nTPM)
- CD79A: (lineage enriched, 1462.8 nTPM)
- CD79B: (lineage enriched, 1488.8 nTPM)
- CD81: (lineage enriched, 149.3 nTPM)
- CD82: (group enriched, 308.8 nTPM)
- CD86: (group enriched, 41.1 nTPM)
- CDC20: (group enriched, 4.2 nTPM)
- CDC25B: (group enriched, 7.2 nTPM)
- CDH9: (group enriched, 2.6 nTPM)
- CDK14 (cyclin dependent kinase 14): (group enriched, 8.5 nTPM)
- CDKN1A: (group enriched, 20.8 nTPM)
- CDKN2A: (group enriched, 15.7 nTPM)
- CELSR1: (lineage enriched, 2.2 nTPM)
- CENPM: (group enriched, 38.8 nTPM)
- CEP295NL: (lineage enriched, 5.5 nTPM)
- CEP70: (group enriched, 1.7 nTPM)
- CEP72: (group enriched, 1.6 nTPM)
- CHAD: (lineage enriched, 21.6 nTPM)
- CHD7: (group enriched, 14.1 nTPM)
- CHL1: (lineage enriched, 3.8 nTPM)
- CHMP7 (charged multivesicular body protein 7): (group enriched, 35.7 nTPM)
- CLCN4: (group enriched, 2.6 nTPM)
- CLEC17A (C-type lectin domain containing 17A): (lineage enriched, 43.0 nTPM)
- CLEC20A: (lineage enriched, 10.8 nTPM)
- CLEC2D: (group enriched, 128.1 nTPM)
- CNFN: (lineage enriched, 70.6 nTPM)
- CNN3: (group enriched, 10.6 nTPM)
- CNR2: (group enriched, 29.6 nTPM)
- CNTNAP2: (lineage enriched, 2.5 nTPM)
- COBLL1: (group enriched, 15.0 nTPM)
- COCH (cochlin): (lineage enriched, 38.4 nTPM)
- COL19A1 (collagen type XIX alpha 1 chain): (lineage enriched, 32.0 nTPM)
- COL4A3: (lineage enriched, 1.0 nTPM)
- COL4A4: (lineage enriched, 2.7 nTPM)
- CORO2B (coronin 2B): (lineage enriched, 1.2 nTPM)
- CPNE5 (copine 5): (lineage enriched, 51.7 nTPM)
- CR2: (lineage enriched, 20.5 nTPM)
- CRACR2B: (group enriched, 3.9 nTPM)
- CRB3: (group enriched, 3.1 nTPM)
- CRIP2: (group enriched, 111.0 nTPM)
- CSGALNACT1: (group enriched, 36.7 nTPM)
- CTSH: (group enriched, 83.8 nTPM)
- CXCR5: (lineage enriched, 92.5 nTPM)
- CYB561A3: (group enriched, 387.5 nTPM)
- CYB5R2: (group enriched, 10.6 nTPM)
- D2HGDH: (group enriched, 2.5 nTPM)
- DBNDD1: (lineage enriched, 12.9 nTPM)
- DEGS2: (group enriched, 10.9 nTPM)
- DIPK1B: (group enriched, 2.8 nTPM)
- DKKL1: (lineage enriched, 1.7 nTPM)
- DLL3: (group enriched, 2.6 nTPM)
- DNAJC5B: (lineage enriched, 5.8 nTPM)
- DOK3: (group enriched, 37.3 nTPM)
- DOK7: (group enriched, 3.4 nTPM)
- DSP: (lineage enriched, 2.3 nTPM)
- DYNC2I2: (lineage enriched, 53.2 nTPM)
- DYNLT2B: (group enriched, 22.0 nTPM)
- E2F5: (lineage enriched, 13.5 nTPM)
- EBF1 (EBF transcription factor 1): (lineage enriched, 12.1 nTPM)
- EBI3: (group enriched, 18.7 nTPM)
- EHD3: (lineage enriched, 20.9 nTPM)
- ELAPOR2 (endosome-lysosome associated apoptosis and autophagy regulator family member 2): (group enriched, 1.9 nTPM)
- ELL3: (lineage enriched, 17.0 nTPM)
- ENO2: (group enriched, 6.8 nTPM)
- ENSG00000142539: (group enriched, 1.0 nTPM)
- ENSG00000259171: (group enriched, 3.6 nTPM)
- ENSG00000278263: (lineage enriched, 24.1 nTPM)
- ENSG00000281179: (group enriched, 112.0 nTPM)
- ENSG00000285947: (lineage enriched, 18.4 nTPM)
- EP400: (group enriched, 4.1 nTPM)
- ESAM (endothelial cell adhesion molecule): (group enriched, 7.5 nTPM)
- FAM177B (family with sequence similarity 177 member B): (lineage enriched, 50.3 nTPM)
- FAM3C: (lineage enriched, 22.6 nTPM)
- FBXO10: (lineage enriched, 2.1 nTPM)
- FCER2: (lineage enriched, 497.3 nTPM)
- FCRL1: (lineage enriched, 68.3 nTPM)
- FCRL2: (lineage enriched, 29.8 nTPM)
- FCRL3 (Fc receptor like 3): (group enriched, 35.4 nTPM)
- FCRL5: (lineage enriched, 14.2 nTPM)
- FCRLA: (lineage enriched, 369.4 nTPM)
- FGD2: (group enriched, 24.0 nTPM)
- FNDC11: (lineage enriched, 3.3 nTPM)
- FRMD4A: (lineage enriched, 2.3 nTPM)
- FUT8: (group enriched, 15.6 nTPM)
- FXYD1: (group enriched, 11.1 nTPM)
- FXYD7: (group enriched, 19.1 nTPM)
- GABRG2: (group enriched, 1.6 nTPM)
- GAGE12B: (group enriched, 1.0 nTPM)
- GALNTL6: (lineage enriched, 1.6 nTPM)
- GATM: (group enriched, 11.1 nTPM)
- GLYATL1B: (lineage enriched, 1.5 nTPM)
- GM2A: (group enriched, 30.9 nTPM)
- GNG3: (lineage enriched, 17.2 nTPM)
- GNG7: (group enriched, 57.5 nTPM)
- GNG8: (group enriched, 5.4 nTPM)
- GPM6A: (lineage enriched, 34.9 nTPM)
- GPR15: (group enriched, 3.6 nTPM)
- GPR17: (lineage enriched, 1.9 nTPM)
- GPR18: (group enriched, 65.5 nTPM)
- GPR25: (group enriched, 14.5 nTPM)
- GPRC5D: (lineage enriched, 14.7 nTPM)
- GRAMD1C: (group enriched, 3.0 nTPM)
- GRAP (GRB2 related adaptor protein): (group enriched, 100.0 nTPM)
- GRAPL: (lineage enriched, 9.1 nTPM)
- H1-5 (H1.5 linker histone, cluster member): (group enriched, 10.3 nTPM)
- H3C7: (lineage enriched, 1.8 nTPM)
- H4C4: (lineage enriched, 3.5 nTPM)
- HABP4: (group enriched, 1.9 nTPM)
- HDAC9: (group enriched, 53.2 nTPM)
- HHAT: (group enriched, 1.8 nTPM)
- HIP1R: (group enriched, 10.6 nTPM)
- HLA-DMA (major histocompatibility complex, class II, DM alpha): (group enriched, 6.4 nTPM)
- HLA-DMB: (group enriched, 129.1 nTPM)
- HLA-DOA: (group enriched, 21.1 nTPM)
- HLA-DOB: (lineage enriched, 259.2 nTPM)
- HLA-DPA1: (group enriched, 818.4 nTPM)
- HLA-DPB1: (group enriched, 229.7 nTPM)
- HLA-DQA1: (group enriched, 288.5 nTPM)
- HLA-DQB1: (group enriched, 171.4 nTPM)
- HLA-DRA: (group enriched, 419.5 nTPM)
- HLA-DRB1: (group enriched, 209.8 nTPM)
- HLA-DRB5: (group enriched, 26.2 nTPM)
- HRK: (group enriched, 3.9 nTPM)
- HS3ST1: (group enriched, 26.7 nTPM)
- HSD17B14: (group enriched, 3.7 nTPM)
- HSF5: (group enriched, 1.3 nTPM)
- HSPA12A: (group enriched, 1.8 nTPM)
- HTR3A: (group enriched, 13.9 nTPM)
- ID3: (group enriched, 320.1 nTPM)
- IFNLR1 (interferon lambda receptor 1): (group enriched, 5.9 nTPM)
- IGF1: (lineage enriched, 2.4 nTPM)
- IGHA1: (lineage enriched, 2579.2 nTPM)
- IGHA2: (lineage enriched, 280.4 nTPM)
- IGHD: (lineage enriched, 464.1 nTPM)
- IGHD2-15 (immunoglobulin heavy diversity 2-15): (lineage enriched, 39.7 nTPM)
- IGHD2-2: (lineage enriched, 3.0 nTPM)
- IGHD2-8: (lineage enriched, 3.2 nTPM)
- IGHD3-10 (immunoglobulin heavy diversity 3-10): (lineage enriched, 5.4 nTPM)
- IGHD3-16: (lineage enriched, 27.0 nTPM)
- IGHD3-22: (lineage enriched, 48.4 nTPM)
- IGHD3-3: (lineage enriched, 62.1 nTPM)
- IGHD3-9: (lineage enriched, 33.3 nTPM)
- IGHG1 (immunoglobulin heavy constant gamma 1 (G1m marker)): (lineage enriched, 768.6 nTPM)
- IGHG2: (lineage enriched, 344.6 nTPM)
- IGHG3: (lineage enriched, 211.7 nTPM)
- IGHG4: (lineage enriched, 123.0 nTPM)
- IGHJ1: (group enriched, 277.0 nTPM)
- IGHJ2: (group enriched, 13.1 nTPM)
- IGHJ3: (group enriched, 35.9 nTPM)
- IGHJ4: (lineage enriched, 5988.8 nTPM)
- IGHJ5: (lineage enriched, 1076.2 nTPM)
- IGHJ6: (lineage enriched, 323.3 nTPM)
- IGHM: (lineage enriched, 6750.1 nTPM)
- IGHV1-18: (lineage enriched, 73.4 nTPM)
- IGHV1-2: (lineage enriched, 348.4 nTPM)
- IGHV1-24: (lineage enriched, 2.8 nTPM)
- IGHV1-3: (lineage enriched, 52.9 nTPM)
- IGHV1-58: (lineage enriched, 12.8 nTPM)
- IGHV1-69-2: (lineage enriched, 6.7 nTPM)
- IGHV1-69D (immunoglobulin heavy variable 1-69D): (lineage enriched, 435.3 nTPM)
- IGHV1OR15-1: (group enriched, 112.0 nTPM)
- IGHV1OR21-1: (lineage enriched, 2.0 nTPM)
- IGHV2-26: (lineage enriched, 14.1 nTPM)
- IGHV2-5: (lineage enriched, 67.6 nTPM)
- IGHV2-70: (lineage enriched, 24.7 nTPM)
- IGHV2-70D: (lineage enriched, 9.7 nTPM)
- IGHV3-11: (lineage enriched, 45.9 nTPM)
- IGHV3-13: (lineage enriched, 19.7 nTPM)
- IGHV3-15: (group enriched, 26.1 nTPM)
- IGHV3-20: (lineage enriched, 28.6 nTPM)
- IGHV3-23: (lineage enriched, 550.6 nTPM)
- IGHV3-30: (lineage enriched, 164.7 nTPM)
- IGHV3-33 (immunoglobulin heavy variable 3-33): (lineage enriched, 380.3 nTPM)
- IGHV3-35: (lineage enriched, 3.7 nTPM)
- IGHV3-38: (lineage enriched, 3.4 nTPM)
- IGHV3-43: (lineage enriched, 39.2 nTPM)
- IGHV3-48: (lineage enriched, 187.8 nTPM)
- IGHV3-49: (lineage enriched, 59.6 nTPM)
- IGHV3-53: (lineage enriched, 54.9 nTPM)
- IGHV3-64: (lineage enriched, 11.1 nTPM)
- IGHV3-64D (immunoglobulin heavy variable 3-64D): (lineage enriched, 43.4 nTPM)
- IGHV3-66: (lineage enriched, 39.3 nTPM)
- IGHV3-7: (lineage enriched, 136.5 nTPM)
- IGHV3-72: (lineage enriched, 48.4 nTPM)
- IGHV3-73: (lineage enriched, 70.1 nTPM)
- IGHV3OR16-10: (lineage enriched, 1.7 nTPM)
- IGHV3OR16-12: (lineage enriched, 4.6 nTPM)
- IGHV3OR16-13: (lineage enriched, 18.2 nTPM)
- IGHV3OR16-17: (lineage enriched, 2.6 nTPM)
- IGHV3OR16-8: (lineage enriched, 7.5 nTPM)
- IGHV3OR16-9: (lineage enriched, 19.5 nTPM)
- IGHV4-28: (lineage enriched, 28.8 nTPM)
- IGHV4-30-2: (lineage enriched, 43.7 nTPM)
- IGHV4-4: (lineage enriched, 56.8 nTPM)
- IGHV4-59: (lineage enriched, 169.4 nTPM)
- IGHV4-61: (lineage enriched, 39.1 nTPM)
- IGHV5-10-1 (immunoglobulin heavy variable 5-10-1): (lineage enriched, 75.0 nTPM)
- IGHV6-1: (lineage enriched, 20.0 nTPM)
- IGHV7-4-1: (lineage enriched, 13.6 nTPM)
- IGHV7-81: (lineage enriched, 5.5 nTPM)
- IGKC: (lineage enriched, 39309.6 nTPM)
- IGKJ1 (immunoglobulin kappa joining 1): (group enriched, 38195.4 nTPM)
- IGKJ2: (lineage enriched, 22116.4 nTPM)
- IGKJ3: (lineage enriched, 8634.6 nTPM)
- IGKJ4: (lineage enriched, 36351.4 nTPM)
- IGKJ5: (lineage enriched, 9209.6 nTPM)
- IGKV1-12: (lineage enriched, 261.0 nTPM)
- IGKV1-16: (lineage enriched, 165.4 nTPM)
- IGKV1-17: (lineage enriched, 106.2 nTPM)
- IGKV1-27: (lineage enriched, 186.6 nTPM)
- IGKV1-33: (lineage enriched, 427.7 nTPM)
- IGKV1-37: (lineage enriched, 28.3 nTPM)
- IGKV1-39 (immunoglobulin kappa variable 1-39): (lineage enriched, 1074.8 nTPM)
- IGKV1-5: (lineage enriched, 866.9 nTPM)
- IGKV1-6: (lineage enriched, 124.1 nTPM)
- IGKV1-8: (lineage enriched, 137.1 nTPM)
- IGKV1-9: (lineage enriched, 301.9 nTPM)
- IGKV1D-12: (lineage enriched, 13.0 nTPM)
- IGKV1D-13: (lineage enriched, 482.6 nTPM)
- IGKV1D-16: (lineage enriched, 121.3 nTPM)
- IGKV1D-17 (immunoglobulin kappa variable 1D-17): (lineage enriched, 7.7 nTPM)
- IGKV1D-33: (lineage enriched, 2.7 nTPM)
- IGKV1D-37: (lineage enriched, 29.2 nTPM)
- IGKV1D-39: (lineage enriched, 736.4 nTPM)
- IGKV1D-42: (lineage enriched, 5.6 nTPM)
- IGKV1D-43 (immunoglobulin kappa variable 1D-43): (lineage enriched, 17.1 nTPM)
- IGKV1D-8: (lineage enriched, 32.9 nTPM)
- IGKV1OR2-108: (lineage enriched, 13.6 nTPM)
- IGKV2-24: (lineage enriched, 48.3 nTPM)
- IGKV2-28: (lineage enriched, 41.1 nTPM)
- IGKV2-30: (lineage enriched, 561.8 nTPM)
- IGKV2-40: (lineage enriched, 5.1 nTPM)
- IGKV2D-24: (lineage enriched, 6.8 nTPM)
- IGKV2D-26: (lineage enriched, 27.3 nTPM)
- IGKV2D-28: (lineage enriched, 2988.8 nTPM)
- IGKV2D-29: (lineage enriched, 487.7 nTPM)
- IGKV2D-30: (lineage enriched, 164.2 nTPM)
- IGKV2D-40: (lineage enriched, 123.2 nTPM)
- IGKV3-11: (lineage enriched, 1738.3 nTPM)
- IGKV3-15: (lineage enriched, 2253.6 nTPM)
- IGKV3-20: (lineage enriched, 1609.9 nTPM)
- IGKV3-7: (lineage enriched, 28.0 nTPM)
- IGKV3D-11: (lineage enriched, 153.1 nTPM)
- IGKV3D-15: (lineage enriched, 181.9 nTPM)
- IGKV3D-20: (lineage enriched, 198.1 nTPM)
- IGKV3D-7 (immunoglobulin kappa variable 3D-7): (lineage enriched, 4.4 nTPM)
- IGKV3OR2-268: (lineage enriched, 221.3 nTPM)
- IGKV4-1: (lineage enriched, 3092.7 nTPM)
- IGKV5-2: (lineage enriched, 21.5 nTPM)
- IGKV6-21: (lineage enriched, 29.0 nTPM)
- IGKV6D-21: (lineage enriched, 16.6 nTPM)
- IGKV6D-41: (lineage enriched, 4.9 nTPM)
- IGLC1: (lineage enriched, 5907.8 nTPM)
- IGLC2: (lineage enriched, 11410.9 nTPM)
- IGLC3: (lineage enriched, 7287.2 nTPM)
- IGLC7: (lineage enriched, 134.9 nTPM)
- IGLJ1: (lineage enriched, 20.1 nTPM)
- IGLJ2 (immunoglobulin lambda joining 2): (lineage enriched, 882.3 nTPM)
- IGLJ3: (lineage enriched, 1232.2 nTPM)
- IGLJ5: (group enriched, 15.3 nTPM)
- IGLJ6: (lineage enriched, 38.4 nTPM)
- IGLJ7: (lineage enriched, 372.7 nTPM)
- IGLL1: (lineage enriched, 14.9 nTPM)
- IGLL5: (lineage enriched, 619.6 nTPM)
- IGLV1-36: (lineage enriched, 86.2 nTPM)
- IGLV1-40: (lineage enriched, 669.2 nTPM)
- IGLV1-44: (lineage enriched, 975.4 nTPM)
- IGLV1-47: (lineage enriched, 1525.2 nTPM)
- IGLV1-50: (lineage enriched, 11.0 nTPM)
- IGLV1-51: (lineage enriched, 277.1 nTPM)
- IGLV10-54: (lineage enriched, 59.2 nTPM)
- IGLV2-11: (lineage enriched, 1408.5 nTPM)
- IGLV2-14: (lineage enriched, 3671.8 nTPM)
- IGLV2-18: (lineage enriched, 322.8 nTPM)
- IGLV2-23: (lineage enriched, 2618.1 nTPM)
- IGLV2-33: (lineage enriched, 3.0 nTPM)
- IGLV2-8: (lineage enriched, 2116.3 nTPM)
- IGLV3-1: (lineage enriched, 1045.8 nTPM)
- IGLV3-10: (lineage enriched, 550.8 nTPM)
- IGLV3-12 (immunoglobulin lambda variable 3-12): (group enriched, 9.2 nTPM)
- IGLV3-16: (lineage enriched, 122.0 nTPM)
- IGLV3-19 (immunoglobulin lambda variable 3-19): (lineage enriched, 621.3 nTPM)
- IGLV3-21: (lineage enriched, 433.3 nTPM)
- IGLV3-22 (immunoglobulin lambda variable 3-22): (lineage enriched, 7.8 nTPM)
- IGLV3-25: (lineage enriched, 799.3 nTPM)
- IGLV3-27 (immunoglobulin lambda variable 3-27): (lineage enriched, 371.2 nTPM)
- IGLV3-9: (lineage enriched, 170.3 nTPM)
- IGLV4-3: (lineage enriched, 11.8 nTPM)
- IGLV4-60: (lineage enriched, 79.7 nTPM)
- IGLV4-69: (lineage enriched, 333.0 nTPM)
- IGLV5-37: (lineage enriched, 7.0 nTPM)
- IGLV5-45 (immunoglobulin lambda variable 5-45): (lineage enriched, 1.2 nTPM)
- IGLV5-48: (lineage enriched, 6.8 nTPM)
- IGLV5-52: (lineage enriched, 11.7 nTPM)
- IGLV6-57: (lineage enriched, 355.6 nTPM)
- IGLV7-43: (lineage enriched, 132.7 nTPM)
- IGLV7-46: (lineage enriched, 184.5 nTPM)
- IGLV8-61: (lineage enriched, 534.4 nTPM)
- IGLV9-49: (lineage enriched, 88.6 nTPM)
- IKZF3: (group enriched, 13.2 nTPM)
- IL23A (interleukin 23 subunit alpha): (group enriched, 21.6 nTPM)
- IL24: (group enriched, 5.4 nTPM)
- IL4R: (group enriched, 77.1 nTPM)
- IL5: (lineage enriched, 1.4 nTPM)
- IL6: (lineage enriched, 5.2 nTPM)
- IL9R: (group enriched, 1.9 nTPM)
- ILDR1: (lineage enriched, 1.7 nTPM)
- INKA1 (inka box actin regulator 1): (group enriched, 66.1 nTPM)
- IRF4: (group enriched, 11.1 nTPM)
- IRF5: (group enriched, 16.1 nTPM)
- ISYNA1: (group enriched, 4.5 nTPM)
- JAM3: (group enriched, 5.3 nTPM)
- JCHAIN (joining chain of multimeric IgA and IgM): (group enriched, 4194.2 nTPM)
- JDP2 (Jun dimerization protein 2): (group enriched, 11.9 nTPM)
- JSRP1: (lineage enriched, 2.7 nTPM)
- KCNA3: (group enriched, 2.6 nTPM)
- KCNG1: (lineage enriched, 7.1 nTPM)
- KCNH8: (lineage enriched, 1.4 nTPM)
- KCNK7: (group enriched, 2.2 nTPM)
- KCNN3: (group enriched, 2.6 nTPM)
- KDF1: (group enriched, 3.4 nTPM)
- KDM4B: (group enriched, 5.1 nTPM)
- KHDRBS2: (group enriched, 6.9 nTPM)
- KLHL14: (lineage enriched, 10.6 nTPM)
- KLHL32: (group enriched, 1.0 nTPM)
- KLK1: (lineage enriched, 9.5 nTPM)
- KMO: (group enriched, 42.2 nTPM)
- KREMEN2: (lineage enhanced, 1.3 nTPM)
- KRTAP4-12: (lineage enhanced, 1.0 nTPM)
- KRTCAP3 (keratinocyte associated protein 3): (group enriched, 6.5 nTPM)
- KYNU: (group enriched, 73.8 nTPM)
- LARGE2: (lineage enriched, 2.1 nTPM)
- LAX1: (group enriched, 7.5 nTPM)
- LBH: (group enriched, 123.3 nTPM)
- LCN10: (lineage enriched, 6.5 nTPM)
- LCN8: (lineage enriched, 8.2 nTPM)
- LIMS2: (group enriched, 22.6 nTPM)
- LIX1: (lineage enriched, 2.2 nTPM)
- LOC102723407: (lineage enriched, 404.4 nTPM)
- LOC728743: (group enriched, 6.1 nTPM)
- LPAR5: (group enriched, 84.1 nTPM)
- LTBP3: (lineage enriched, 55.7 nTPM)
- LY86: (group enriched, 336.4 nTPM)
- LYL1: (group enriched, 3.7 nTPM)
- MACROD2: (group enriched, 11.8 nTPM)
- MAGED4 (MAGE family member D4): (group enriched, 8.3 nTPM)
- MAGED4B (MAGE family member D4B): (group enriched, 2.3 nTPM)
- MAJIN: (lineage enriched, 1.3 nTPM)
- MAP3K7CL: (group enriched, 22.9 nTPM)
- MARCHF3: (lineage enriched, 12.1 nTPM)
- MCOLN2: (group enriched, 10.3 nTPM)
- MEF2C: (group enriched, 188.5 nTPM)
- MOXD1: (group enriched, 3.1 nTPM)
- MS4A1 (membrane spanning 4-domains A1): (lineage enriched, 630.0 nTPM)
- MSC: (group enriched, 6.9 nTPM)
- MTSS1: (group enriched, 50.6 nTPM)
- MYL2: (lineage enriched, 1.2 nTPM)
- MYL6B: (group enriched, 10.6 nTPM)
- MYO7B: (group enriched, 5.9 nTPM)
- MZB1: (group enriched, 160.8 nTPM)
- N4BP3: (group enriched, 1.7 nTPM)
- NAPSA: (group enriched, 2.8 nTPM)
- NBPF15: (group enriched, 2.6 nTPM)
- NDC80: (group enriched, 7.1 nTPM)
- NEIL1: (group enriched, 6.7 nTPM)
- NIBAN3: (group enriched, 52.3 nTPM)
- NIPAL4 (NIPA like domain containing 4): (lineage enriched, 4.9 nTPM)
- NOP53 (NOP53 ribosome biogenesis factor): (group enriched, 313.6 nTPM)
- NT5E: (group enriched, 33.1 nTPM)
- NTNG1: (lineage enriched, 1.1 nTPM)
- ORAI2: (group enriched, 11.4 nTPM)
- OSBPL10: (lineage enriched, 11.5 nTPM)
- P2RX5: (lineage enriched, 85.6 nTPM)
- PALS2: (group enriched, 8.3 nTPM)
- PARM1: (group enriched, 8.1 nTPM)
- PAWR: (group enriched, 2.8 nTPM)
- PAX5: (lineage enriched, 39.3 nTPM)
- PCBP4: (group enriched, 5.2 nTPM)
- PCDH9: (group enriched, 17.3 nTPM)
- PCDHGA12: (lineage enriched, 1.2 nTPM)
- PDE2A: (group enriched, 2.8 nTPM)
- PDE4B: (group enriched, 37.6 nTPM)
- PDK1: (group enriched, 8.6 nTPM)
- PDLIM1: (group enriched, 224.6 nTPM)
- PHACTR1: (group enriched, 6.9 nTPM)
- PIK3AP1: (group enriched, 48.4 nTPM)
- PKIG: (lineage enriched, 378.7 nTPM)
- PLA2G2D: (group enriched, 3.7 nTPM)
- PLA2G4C: (group enriched, 4.1 nTPM)
- PLAAT2: (lineage enriched, 17.4 nTPM)
- PLD6: (group enriched, 5.8 nTPM)
- PLEKHA1: (group enriched, 10.7 nTPM)
- PLEKHG1: (lineage enriched, 22.9 nTPM)
- PLEKHG7: (lineage enriched, 1.8 nTPM)
- PLPP3: (lineage enriched, 2.4 nTPM)
- PLPP5: (group enriched, 307.0 nTPM)
- PMEPA1: (group enriched, 6.3 nTPM)
- PNOC: (group enriched, 261.7 nTPM)
- PNPLA7: (group enriched, 1.0 nTPM)
- POF1B: (lineage enriched, 2.9 nTPM)
- POU2AF1: (lineage enriched, 33.6 nTPM)
- PPP1R14A: (group enriched, 300.8 nTPM)
- PRICKLE1: (group enriched, 11.6 nTPM)
- PRSS16: (lineage enhanced, 2.1 nTPM)
- PTPRK: (lineage enriched, 2.9 nTPM)
- PVRIG: (group enriched, 174.9 nTPM)
- PXDC1: (lineage enhanced, 1.2 nTPM)
- PYCR1: (group enriched, 4.3 nTPM)
- QRSL1: (lineage enriched, 86.6 nTPM)
- RAB30: (lineage enriched, 55.3 nTPM)
- RAD54B: (group enriched, 1.0 nTPM)
- RADX: (group enriched, 1.8 nTPM)
- RALGPS2: (lineage enriched, 29.0 nTPM)
- RASGEF1B: (group enriched, 12.4 nTPM)
- RASGRP3: (group enriched, 15.1 nTPM)
- RASSF6: (lineage enriched, 2.7 nTPM)
- RGMB: (group enriched, 1.6 nTPM)
- RIC3: (group enriched, 12.8 nTPM)
- RLN2: (group enriched, 1.9 nTPM)
- RMI2: (group enriched, 4.2 nTPM)
- RNF145: (group enriched, 11.4 nTPM)
- RUBCNL (rubicon like autophagy enhancer): (group enriched, 161.8 nTPM)
- SACK1D (scaffolding CK1 anchoring protein D): (group enriched, 1.1 nTPM)
- SAMD10: (group enriched, 1.6 nTPM)
- SCIMP: (group enriched, 146.0 nTPM)
- SCN3A: (lineage enriched, 15.4 nTPM)
- SDR16C5: (lineage enriched, 4.7 nTPM)
- SDR42E1: (group enriched, 2.3 nTPM)
- SEL1L3 (SEL1L family member 3): (group enriched, 42.1 nTPM)
- SELENOM: (group enriched, 155.5 nTPM)
- SERHL2: (group enriched, 9.0 nTPM)
- SESN1: (group enriched, 48.1 nTPM)
- SGCA: (group enriched, 2.9 nTPM)
- SGCE: (group enriched, 6.7 nTPM)
- SH2B2: (group enriched, 2.9 nTPM)
- SH3TC1: (group enriched, 8.8 nTPM)
- SHISAL2A: (group enriched, 10.1 nTPM)
- SIGLEC6: (group enriched, 7.2 nTPM)
- SIT1: (group enriched, 215.4 nTPM)
- SLAMF1: (group enriched, 17.9 nTPM)
- SLC16A11: (group enriched, 1.0 nTPM)
- SLC16A4: (lineage enriched, 1.5 nTPM)
- SLC25A42: (group enriched, 3.3 nTPM)
- SLC26A4: (lineage enriched, 1.0 nTPM)
- SLC2A5: (lineage enriched, 23.3 nTPM)
- SLC38A11: (lineage enriched, 3.8 nTPM)
- SLC9B2: (group enriched, 5.1 nTPM)
- SNTA1: (group enriched, 5.7 nTPM)
- SNX22: (lineage enriched, 6.1 nTPM)
- SOBP (sine oculis binding protein homolog): (lineage enriched, 1.3 nTPM)
- SOX5: (lineage enriched, 1.4 nTPM)
- SPACA3: (lineage enriched, 1.2 nTPM)
- SPATS2: (group enriched, 5.9 nTPM)
- SPIB: (group enriched, 309.0 nTPM)
- SSPN (sarcospan): (lineage enriched, 57.7 nTPM)
- STEAP1B: (lineage enriched, 8.4 nTPM)
- STK33: (lineage enriched, 3.4 nTPM)
- SWAP70: (group enriched, 84.7 nTPM)
- SYBU: (lineage enriched, 6.5 nTPM)
- SYN3: (group enriched, 3.2 nTPM)
- SYNPO: (lineage enriched, 1.0 nTPM)
- SYT1: (lineage enriched, 2.8 nTPM)
- SYT17: (group enriched, 19.0 nTPM)
- TAL2: (lineage enriched, 7.3 nTPM)
- TAS1R3: (lineage enriched, 1.6 nTPM)
- TBC1D9: (group enriched, 5.9 nTPM)
- TCF4: (group enriched, 174.1 nTPM)
- TCL1A: (group enriched, 2165.4 nTPM)
- TCL1B: (group enriched, 11.8 nTPM)
- TEAD2: (lineage enriched, 2.7 nTPM)
- TENT5C: (group enriched, 13.4 nTPM)
- TEX9: (lineage enriched, 10.0 nTPM)
- TFEC: (group enriched, 3.8 nTPM)
- THRB: (group enriched, 2.3 nTPM)
- TLE2: (group enriched, 1.7 nTPM)
- TLR10: (lineage enriched, 39.1 nTPM)
- TMT1B: (group enriched, 1.7 nTPM)
- TNFRSF13B: (lineage enriched, 131.4 nTPM)
- TNFRSF13C: (lineage enriched, 28.8 nTPM)
- TNFRSF17: (group enriched, 125.4 nTPM)
- TNK1: (group enriched, 1.0 nTPM)
- TNS3: (group enriched, 2.3 nTPM)
- TPD52: (group enriched, 49.9 nTPM)
- TPGS1: (group enriched, 5.3 nTPM)
- TRAJ12 (T cell receptor alpha joining 12): (group enriched, 198.0 nTPM)
- TRAJ48: (group enriched, 37.8 nTPM)
- TRBJ2-2P: (group enriched, 1403.5 nTPM)
- TRBJ2-3: (group enriched, 1432.5 nTPM)
- TREML2: (group enriched, 23.3 nTPM)
- TRIB2: (group enriched, 12.2 nTPM)
- TSHR: (group enriched, 1.7 nTPM)
- TSPAN13: (group enriched, 99.9 nTPM)
- TSPAN3: (group enriched, 490.1 nTPM)
- TSPAN5 (tetraspanin 5): (group enriched, 3.0 nTPM)
- TUBB2A: (group enriched, 3.2 nTPM)
- TUBB3: (lineage enriched, 2.5 nTPM)
- TUBB4A: (group enriched, 3.8 nTPM)
- TUBB6: (group enriched, 58.8 nTPM)
- TXNDC5 (thioredoxin domain containing 5): (group enriched, 13.0 nTPM)
- UBE2E2: (group enriched, 40.3 nTPM)
- UGT2B17: (lineage enriched, 15.2 nTPM)
- UGT8 (UDP glycosyltransferase 8): (lineage enriched, 10.7 nTPM)
- USP44: (group enriched, 4.7 nTPM)
- USP6NL: (lineage enriched, 4.8 nTPM)
- UTS2B: (lineage enriched, 2.9 nTPM)
- VAV2: (group enriched, 3.3 nTPM)
- VPREB1: (lineage enriched, 5.7 nTPM)
- VPREB3 (V-set pre-B cell surrogate light chain 3): (lineage enriched, 807.5 nTPM)
- WASF1: (group enriched, 4.2 nTPM)
- WDFY4: (group enriched, 20.9 nTPM)
- WNT16: (lineage enriched, 15.6 nTPM)
- XKRX: (group enriched, 1.9 nTPM)
- ZBTB16: (group enriched, 10.8 nTPM)
- ZBTB32: (lineage enriched, 10.5 nTPM)
- ZDHHC19: (group enriched, 2.5 nTPM)
- ZFYVE28: (group enriched, 1.8 nTPM)
- ZNF239 (zinc finger protein 239): (group enriched, 2.8 nTPM)
- ZNF318: (lineage enriched, 2.1 nTPM)
- ZNF549: (group enriched, 4.5 nTPM)
- ZNF563: (group enriched, 4.2 nTPM)
- ZNF608: (group enriched, 1.5 nTPM)
- ZNF711 (ZFX family zinc finger ZNF711): (lineage enhanced, 1.3 nTPM)
- ZNF821: (group enriched, 13.5 nTPM)
- ZNF860: (lineage enriched, 7.0 nTPM)
